Organism: Homo sapiens
Source: miEAA, miRTarBase mature

microRNAs (15):
- hsa-let-7b-3p
- hsa-miR-106b-5p
- hsa-miR-142-3p
- hsa-miR-3065-5p
- hsa-miR-3129-3p
- hsa-miR-421
- hsa-miR-4272
- hsa-miR-4719
- hsa-miR-4760-3p
- hsa-miR-493-5p
- hsa-miR-505-3p
- hsa-miR-513b-5p
- hsa-miR-548m
- hsa-miR-5583-5p
- hsa-miR-7159-5p

microRNA set: SYT4
